Gene set: POGK
Species: Homo sapiens
Database: Harmonizome dataset Pathway Commons Protein-Protein Interactions
Description: pogo transposable element with KRAB domain. The exact function of the protein encoded by this gene is not known. However, this gene product contains a KRAB domain (which is involved in protein-protein interactions) at the N-terminus, and a transposase domain at the C-terminus, suggesting that it may belong to the family of DNA-mediated transposons in human. [provided by RefSeq, Jul 2008] (NCBI Entrez Gene Database, 57645)
Link: http://www.ncbi.nlm.nih.gov/gene/57645
Set type: interacting protein
Association: protein-protein associations from low-throughput or high-throughput protein-protein interaction data
Measurement: association by data aggregation

Genes (23):
DDB1, RBAK, HSP90AA1, ZNF8, HSP90AB1, ZFP1, ZNF566, UBC, ELAVL1, ZNF460, UCHL3, IPO8, APP, ZNF331, RCN2, RCN1, TRIM28, ZNF124, ZNF250, ZNF552, ZNF324, C1QBP, CALU
